GO term: fructan catabolic process
Species: Saccharomyces cerevisiae S288C
Database: Gene Ontology annotations
Description: The chemical reactions and pathways resulting in the breakdown of fructan, a polysaccharide consisting of fructose residues.
Identifier: GO:0010147
Synonyms: fructan breakdown; fructan catabolism; fructan degradation; levan catabolic process; levan catabolism
Parent terms: is a polysaccharide catabolic process
Child terms with annotated genes: inulin catabolic process (1)
Aspect: biological process
Evidence codes: IMP mutant phenotype

Genes annotated directly (1):
- SUC2 (beta-fructofuranosidase SUC2): involved in, IMP PMID:23339519
